Phenotype: Systemic lupus erythematosus
Organism: Homo sapiens
Source: Human Phenotype Ontology gene annotations
A chronic, relapsing, inflammatory, and often febrile multisystemic disorder of connective tissue, characterized principally by involvement of the skin, joints, kidneys, and serosal membranes.
Identifier: HP:0002725
Synonyms: SLE
Parent terms: is a Autoimmunity

Genes with this phenotype in their diseases (35):
- SMPD1 (sphingomyelin phosphodiesterase 1): Chronic visceral acid sphingomyelinase deficiency (ORPHA:77293, very rare)
- FAS (Fas cell surface death receptor): Autoimmune lymphoproliferative syndrome (ORPHA:3261, very rare)
- PNP (purine nucleoside phosphorylase): Purine nucleoside phosphorylase deficiency (ORPHA:760, very rare)
- TREX1 (three prime repair exonuclease 1): systemic lupus erythematosus (OMIM:152700)
- FASLG (Fas ligand): Autoimmune lymphoproliferative syndrome (ORPHA:3261, very rare)
- CASP10 (caspase 10): Autoimmune lymphoproliferative syndrome (ORPHA:3261, very rare)
- TPP2 (tripeptidyl peptidase 2): Autoimmune hemolytic anemia-autoimmune thrombocytopenia-primary immunodeficiency syndrome due to TPP2 deficiency (ORPHA:444463, very frequent)
- DDX41 (DEAD-box helicase 41): DDX41-related hematologic malignancy predisposition syndrome (OMIM:616871)
- CFTR (CF transmembrane conductance regulator): Aquagenic palmoplantar keratoderma (ORPHA:498359, occasional)
- SPP1 (secreted phosphoprotein 1): Pediatric systemic lupus erythematosus (ORPHA:93552, occasional)
- C3 (complement C3): complement component 3 deficiency (OMIM:613779, 1/1)
- C4A (complement C4A (Chido/Rodgers blood group)): complement component 4a deficiency (OMIM:614380)
- C1S (complement C1s): complement component C1s deficiency (OMIM:613783)
- IKZF2 (IKAROS family zinc finger 2): immunodysregulation with variable immunodeficiency and autoimmunity (OMIM:621233, 1/1)
- DNASE1 (deoxyribonuclease 1): systemic lupus erythematosus (OMIM:152700)
- IGHG2 (immunoglobulin heavy constant gamma 2 (G2m marker)): Recurrent infections associated with rare immunoglobulin isotypes deficiency (ORPHA:183675, occasional)
- STAT4 (signal transducer and activator of transcription 4): Pediatric systemic lupus erythematosus (ORPHA:93552, occasional)
- IRAK1 (interleukin 1 receptor associated kinase 1): Pediatric systemic lupus erythematosus (ORPHA:93552, occasional)
- SAT1 (spermidine/spermine N1-acetyltransferase 1): Pediatric systemic lupus erythematosus (ORPHA:93552, occasional)
- DNASE1L3 (deoxyribonuclease 1L3): autosomal systemic lupus erythematosus type 16 (OMIM:614420, 17/17)
- PLD4 (phospholipase D family member 4): Systemic Lupus Erythematosus 18 (OMIM:621369, 3/3)
- PEPD (peptidase D): prolidase deficiency (OMIM:170100, 2/19)
- ACP5 (acid phosphatase 5, tartrate resistant): Spondyloenchondrodysplasia with immune dysregulation (OMIM:607944, 7/26); Spondyloenchondrodysplasia (ORPHA:1855, occasional)
- FCGR2B (Fc gamma receptor IIb): systemic lupus erythematosus (OMIM:152700)
- DOCK11 (dedicator of cytokinesis 11): autoinflammatory disease, multisystem, with immune dysregulation, X-linked (OMIM:301109, 2/12)
- SERPING1 (serpin family G member 1): Complement Component 4, Partial Deficiency Of (OMIM:120790)
- MASP2 (MBL associated serine protease 2): immunodeficiency due to MASP-2 deficiency (OMIM:613791, 1/1)
- C8A (complement C8 alpha chain): type I complement component 8 deficiency (OMIM:613790)
- C1QA (complement C1q A chain): C1Q deficiency (OMIM:613652, occasional)
- SEMA6B (semaphorin 6B): epilepsy, progressive myoclonic, 11 (OMIM:618876, 1/4)
- FCGR2A (Fc gamma receptor IIa): systemic lupus erythematosus (OMIM:152700)
- SOCS1 (suppressor of cytokine signaling 1): autoinflammatory syndrome with immunodeficiency (OMIM:619375, 2/10)
- C2 (complement C2): complement component 2 deficiency (OMIM:217000)
- IGKC (immunoglobulin kappa constant): Recurrent infections associated with rare immunoglobulin isotypes deficiency (ORPHA:183675, occasional)
- TLR7 (toll like receptor 7): systemic lupus erythematosus 17 (OMIM:301080, 2/3)
